Organism: Canis lupus familiaris
Source: Gene Ontology annotations
Aspect: biological process
Evidence codes: IBA biological aspect of ancestor; IEA electronic annotation

Genes annotated directly (3):
- SFXN1 (sideroflexin 1): involved in, IBA; IEA
- SFXN3 (sideroflexin 3): involved in, IBA; IEA
- SFXN2 (sideroflexin 2): involved in, IBA; IEA

GO term: serine import into mitochondrion
The process in which serine is transported from the cytosol into the mitochondrial matrix.
Identifier: GO:0140300
Parent terms: is a amino acid transmembrane transport; is a serine transport; is a import into the mitochondrion; is a carboxylic acid transmembrane transport
